# MP_TOTAL_CATARACT

Organism: Mus musculus
Source: MSigDB 2026.2.Mm, Mammalian Phenotype Ontology

a lens opacity which involves both nuclear and cortical regions, including all fibers of a lens; usually congenital

Members (14):
- Col4a1 (collagen, type IV, alpha 1)
- Col4a2 (collagen, type IV, alpha 2)
- Lim2 (lens intrinsic membrane protein 2)
- Cryba2 (crystallin, beta A2)
- Crygs (crystallin, gamma S)
- Nhs (NHS actin remodeling regulator)
- Crygd (crystallin, gamma D)
- Cryga (crystallin, gamma A)
- Cryba1 (crystallin, beta A1)
- Mip (major intrinsic protein of lens fiber)
- Cryge (crystallin, gamma E)
- Gja8 (gap junction protein, alpha 8)
- Crybb2 (crystallin, beta B2)
- Gbf1 (golgi-specific brefeldin A-resistance factor 1)

Exact source: MP:0010263
